Organism: Sus scrofa
Source: Gene Ontology annotations
Aspect: cellular component
Further genes annotated only to more specific terms: 2712
Evidence codes: ISS sequence or structural similarity

Genes annotated directly (3):
- ITM2B: located in, ISS
- FAAH (fatty acid amide hydrolase): located in, ISS
- RYR1 (ryanodine receptor 1): located in, ISS

GO term: organelle membrane
A membrane that is one of the two lipid bilayers of an organelle envelope or the outermost membrane of single membrane bound organelle.
Identifier: GO:0031090
Parent terms: is a membrane; part of membrane-bounded organelle
Child terms with annotated genes: endoplasmic reticulum membrane (905); vesicle membrane (727); organelle inner membrane (434); extrinsic component of organelle membrane (15); nuclear membrane (168); mitochondrial membrane (629); Golgi cisterna membrane (57); trans-Golgi network membrane (34); photoreceptor disc membrane (6); bounding membrane of organelle (1466); perinuclear endoplasmic reticulum membrane (1)
